relaxation of vascular associated smooth muscle
Homo sapiens, Harmonizome dataset GO Biological Process Annotations 2023

A process in which the extent of vascular smooth muscle contraction is reduced. Vascular smooth muscle relaxation is mediated via a decrease in the phosphorylation state of myosin light chain. This can be achieved by removal of calcium from the cytoplasm to the sarcoplasmic reticulum lumen through the action of Ca2+ ATPases leading to a decrease myosin light chain kinase activity, and through calcium-independent pathways leading to a increase in myosin light chain phosphatase activity. (Gene Ontology, GO_0060087)

Link: http://amigo.geneontology.org/amigo/term/GO_0060087
Set type: biological process
Association: gene-biological process associations from curated gene annotations
Measurement: association by literature curation

Genes (1):
- SOD1 (superoxide dismutase 1)
